urea catabolic process
Schizosaccharomyces pombe, Gene Ontology annotations

The chemical reactions and pathways resulting in the breakdown of urea, the water soluble compound O=C-(NH2)2.

Identifier: GO:0043419
Synonyms: urea breakdown; urea catabolism; urea decomposition; urea degradation
Parent terms: is a urea metabolic process; is a small molecule catabolic process
Aspect: biological process
Evidence codes: IBA biological aspect of ancestor; IDA direct assay; IEA electronic annotation; IMP mutant phenotype

Genes annotated directly (2):
- ure7 (urease accessory protein UREG): involved in, IEA
- ure2 (nickel-dependent urease Ure2): involved in, IDA PMID:8742356; IMP PMID:9339351; IEA; IBA
